Organism: Homo sapiens
Source: ChEA3 tissue library, osteoblast
Content: genes co-expressed with the factor in samples of this tissue

Co-expressed genes (300):
ISLR2, PORCN, HK2, SLC38A5, CFAP96, VEGFA, ADAMTS16, SYT7, LFNG, TIMP3, FST, PLOD2, KCNN4, KDM3A, ENO2, HCG4, WDFY2, ADGRL4, RNF185, SLC2A3, MGAT5, KCTD11, KCNC4, ANKRD37, KRT18P56,
NECTIN4, GYS1, ESYT3, DYNLT3, VKORC1, CHST11, HOXC10, PLAT, GPR146, PPFIA4, HSD3B7, GPI, HOXA4, ZNF432, STX1A, DLX3, GBE1, CA12, ERO1A, F8, LINC03040, RP11-196G11.1, LGALS8, MNMIP1, MMP19,
NDRG1, NMNAT2, KCNMA1, SLC6A8, PMEPA1, CAMKK1, BNIP3, CREG2, GPER1, RP11-453E17.3, KRT33B, ZSWIM5, HOXA5, AC008810.1, AL135745.1, PFKFB4, SYNPO, HOXC4, HLA-DPA1, ERRFI1, DDX41, VWA1, GCKR, IL13RA2, CTB-60B18.17,
ADTRP, RP4-740C4.5, DEPP1, PFKFB3, ANPEP, SRD5A3, TREM1, OFD1P5Y, ISM2, KRT8P43, CA9, P4HA1, IGLON5, ZNF474, DLX4, PIEZO1, ATG9B, C2orf72, NTF4, IFNE, PRKY, DLK1, NTS, HLA-J, SLC35E4,
PPP1R3G, CTAGE6, COXFA4L2, RET, RP1-229K20.5, P4HA2, FBLN7, HOXC6, SLAMF9, EGLN1, PTPRH, SLC6A4, SLC2A5, RP11-155G14.5, NT5E, PCOLCE2, TEK, S100B, GOLM1, UAP1, FGL2, MXI1, B4GALT1, LMLN, CH17-13I23.2,
LHB, EDEM1, KISS1R, CLDN14, SH3TC1, SPAG4, PPP1R14C, GFRA2, SPINT4, RP11-441M10.1, CASKIN1, EFNA3, CTB-60B18.6, DOK3, PPP1R3E, IQCJ, TPBGL, LRRC10B, MMP10, PNMA2, LCE3D, DOK1, RP11-61L23.2, ECM1, PGK1,
SERPINE1, ITGB5, SLC2A13, ADGRF4, RPL17P50, FGF2, CRMP1, NPTX1, ARLN, ATP1A3, ZP1, KCNA7, FIBCD1, C12orf56, ITPR1, CRLF1, ADRA2B, COL22A1, OSBPL3, CD300C, ZNF23, HMOX1, CTB-60B18.15, CGB3, BNIP3L,
FGFR1, ADPRHL1, RBPJ, ANGPTL4, DHRS9, HILPDA, HLA-G, SLC35E1, OR1J4, PTPN22, RP11-304F15.5, GNRH1, NIM1K, F3, ZNF274, ENKUR, SLC16A1, TCAF2P1, RP11-432I13.6, IGFBP3, PLOD1, MCHR1, IGSF9B, PKP3, MUC13,
CD68, CCN5, LOX, IL33, GOLGA1, STXBP1, SKAP2, CNOT8, BICDL2, ALK, AC104650.1, SLC2A1, CD55, TPD52, GRB14, C10orf90, AKR7A2P1, SFXN3, LLPHP1, RP11-686N4.1, TSPY2, PFKL, ASPH, SDAD1P4, AC008694.3,
ALDOC, PLA2G2A, MTND2P19, EEF1A2, CUBN, RIMKLA, AQP10, BMP6, ANGPTL6, EIF4EP4, ZNF395, NRXN2, TBX15, COX5BP1, STK35, ACKR3, TG, HK1, KLF10, B4GALT4, WFIKKN1, CDA, SPRY3, HLA-DQB1, GSDME,
NR1D1, IGSF8, CFAP20DC, RP11-97C18.1, RIOK3, ZNF596, OSCAR, LXN, CFAP44, SNHG28, PDE4C, RP11-491H9.4, PLA2G15, OR1J2, APCDD1L, DAW1, RHCG, RAB40C, GALC, CTB-60B18.10, MAN1B1, PRSS53, CTB-60B18.22, CCT6P4, APLN,
RP11-1G11.2, PGF, PXN, PDK1, PAICSP6, LCN1, AGPAT4, OR1Q1, ZNF365, CRACR2B, ADSS1, RNF187, ARFGEF3, BMPER, RP3-477M7.5, GABBR2, ZBTB8OSP1, TBC1D9B, UBL3, ADAM1A, DNASE1L3, QRFP, RP11-495P10.9, SYN3, ANO7

Transcription factor: BHLHE40 (basic helix-loop-helix family member e40)
